ubiquinone biosynthetic process
Homo sapiens, Harmonizome dataset GO Biological Process Annotations 2023

The chemical reactions and pathways resulting in the formation of ubiquinone, a lipid-soluble electron-transporting coenzyme. (Gene Ontology, GO_0006744)

Link: http://amigo.geneontology.org/amigo/term/GO_0006744
Set type: biological process
Association: gene-biological process associations from curated gene annotations
Measurement: association by literature curation

Genes (14):
COQ8B, PDSS1, COQ2, FDXR, NDUFA9, PDSS2, COQ6, UBIAD1, COQ7, COQ3, COQ4, COQ9, COQ5, COQ8A
